Set: B cell activation Homo sapiens P00010
Species: Homo sapiens
Database: Enrichr library Panther 2016
Set type: genes taking part in a curated pathway
Resource: http://www.pantherdb.org/pathway/

Genes (57):
- ARAF (A-Raf proto-oncogene, serine/threonine kinase)
- BLNK (B cell linker)
- BTK (Bruton tyrosine kinase)
- CD19 (CD19 molecule)
- CD22 (CD22 molecule)
- CD79A (CD79a molecule)
- CD79B (CD79b molecule)
- CHUK (component of inhibitor of nuclear factor kappa B kinase complex)
- FOS (Fos proto-oncogene, AP-1 transcription factor subunit)
- HRAS (HRas proto-oncogene, GTPase)
- IKBKB (inhibitor of nuclear factor kappa B kinase subunit beta)
- ITPR1 (inositol 1,4,5-trisphosphate receptor type 1)
- ITPR2 (inositol 1,4,5-trisphosphate receptor type 2)
- ITPR3 (inositol 1,4,5-trisphosphate receptor type 3)
- JUN (Jun proto-oncogene, AP-1 transcription factor subunit)
- LYN (LYN proto-oncogene, Src family tyrosine kinase)
- MAP2K1 (mitogen-activated protein kinase kinase 1)
- MAP2K2 (mitogen-activated protein kinase kinase 2)
- MAP3K2 (mitogen-activated protein kinase kinase kinase 2)
- MAP3K3 (mitogen-activated protein kinase kinase kinase 3)
- MAPK1 (mitogen-activated protein kinase 1)
- MAPK10 (mitogen-activated protein kinase 10)
- MAPK11 (mitogen-activated protein kinase 11)
- MAPK12 (mitogen-activated protein kinase 12)
- MAPK13 (mitogen-activated protein kinase 13)
- MAPK14 (mitogen-activated protein kinase 14)
- MAPK3 (mitogen-activated protein kinase 3)
- MAPK8 (mitogen-activated protein kinase 8)
- MAPK9 (mitogen-activated protein kinase 9)
- NFATC1 (nuclear factor of activated T cells 1)
- NFATC2 (nuclear factor of activated T cells 2)
- NFATC3 (nuclear factor of activated T cells 3)
- NFATC4 (nuclear factor of activated T cells 4)
- NFKB2 (nuclear factor kappa B subunit 2)
- NFKBIA (NFKB inhibitor alpha)
- NFKBIL1 (NFKB inhibitor like 1)
- NRAS (NRAS proto-oncogene, GTPase)
- PIK3CA (phosphatidylinositol-4,5-bisphosphate 3-kinase catalytic subunit alpha)
- PIK3CB (phosphatidylinositol-4,5-bisphosphate 3-kinase catalytic subunit beta)
- PIK3CD (phosphatidylinositol-4,5-bisphosphate 3-kinase catalytic subunit delta)
- PIK3CG (phosphatidylinositol-4,5-bisphosphate 3-kinase catalytic subunit gamma)
- PLCG2 (phospholipase C gamma 2)
- PPP3CA (protein phosphatase 3 catalytic subunit alpha)
- PPP3CB (protein phosphatase 3 catalytic subunit beta)
- PRKCB (protein kinase C beta)
- PRKCD (protein kinase C delta)
- PTPN6 (protein tyrosine phosphatase non-receptor type 6)
- PTPRC (protein tyrosine phosphatase receptor type C)
- RAC1 (Rac family small GTPase 1)
- RAC2 (Rac family small GTPase 2)
- RAF1 (Raf-1 proto-oncogene, serine/threonine kinase)
- SOS1 (SOS Ras/Rac guanine nucleotide exchange factor 1)
- SOS2 (SOS Ras/Rho guanine nucleotide exchange factor 2)
- SYK (spleen associated tyrosine kinase)
- VAV1 (vav guanine nucleotide exchange factor 1)
- VAV2 (vav guanine nucleotide exchange factor 2)
- VAV3 (vav guanine nucleotide exchange factor 3)
